Organism: Drosophila melanogaster
Source: FlyBase phenotype annotations (phenotypic class, or the anatomical structure affected)
Aspect: phenotypic class

Genes whose perturbation gives this phenotype (213):
- l(3)S023450: l(3)S023450<S023450> (recessive) PMID:9409831
- eyg: eyg<94-4> (recessive) PMID:12756177
- p23: cPges<KO> (recessive) PMID:40344083
- l(3)S097907a: l(3)S097907a<S112517a> (recessive) PMID:9409831
- l(3)S048414: l(3)S048414<S048414> (recessive) PMID:9409831
- l(3)77CDj: l(3)77CDj<V5> (recessive) PMID:10581285
- aurA: aurA<IM> PMID:23685146
- Hr38: Hr38<Y214> PMID:19235727
- coro: coro<ex8> (recessive) PMID:15090595
- dome: dome<G0264>
- tna: tna<S058302> (recessive) PMID:9409831
- wts: wts<P2> (recessive) PMID:7698644
- Imp: Imp<H149> (recessive) PMID:18282112
- l(3)S099504: l(3)S099504<S099504> (recessive) PMID:9409831
- l(3)S002302: l(3)S002302<S002302> (recessive) PMID:9409831
- Pak: Pak<6> (recessive) PMID:10399914; Pak<5> (recessive) PMID:10399914; Pak<10> (recessive) PMID:10399914; 10 more
- RNaseZ (Ribonuclease Z): RNaseZ<GD10927> PMID:21146608
- l(3)S104104: l(3)S104104<S104104> (recessive) PMID:9409831
- Trf2: Trf2<G0039>
- Nab2: Nab2<ex3> PMID:21734151
- hfp: hfp<EP3058> (recessive) PMID:14993190
- Csk: Csk<S030003> (recessive); Csk<S017909> (recessive) PMID:9409831
- TBPH (TAR DNA-binding protein-43 homolog): TBPH<ex26> PMID:21673800; TBPH<Δ23> (recessive) PMID:19379745; TBPH<Δ142> (recessive) PMID:19379745
- sd-3: sd-3<10> (recessive) PMID:14504225
- sesB: sesB<G0126> (recessive)
- l(1)G0287: l(1)G0287<G0287>
- Ca-alpha1D (Ca[2+]-channel protein alpha[[1]] subunit D): Ca-α1D<AR66> (recessive) PMID:9539432
- l(1)G0356: l(1)G0356<G0356>
- Taf4: Taf4<7A8> (recessive)
- B4: B4<k01405> (recessive) PMID:9428413
- Bpt: Bpt<3> (recessive) PMID:1577196; Bpt<1> (recessive) PMID:1577196; Bpt<2> (recessive) PMID:1577196
- vih: vih<S110501> PMID:22417125; vih<S110501> (recessive) PMID:9409831
- l(3)S054908: l(3)S054908<S054908> (recessive) PMID:9409831
- l(3)S050110b: l(3)S050110b<S050110b> (recessive) PMID:9409831
- Smn: Smn<E2> PMID:17353360
- SERCA: SERCA<AF1> (recessive) PMID:10545110
- Gdi: Gdi<AK307> (recessive) PMID:11668674
- l(3)62Bi: l(3)62Bi<1> (recessive, heat sensitive) PMID:2511069
- l(3)S050115b: l(3)S050115b<S050115b> (recessive) PMID:9409831
- l(3)S113204a: l(3)S113204a<S113204a> (recessive) PMID:9409831
- kuz (kuzbanian): kuz<1405Rev11> (recessive) PMID:9428413
- Mps1: Mps1<PL00781> (recessive) PMID:15556864
- l(3)S038305: l(3)S038305<S038305> (recessive) PMID:9409831
- l(3)S065109: l(3)S065109<S065109> (recessive) PMID:9409831
- tws: tws<S061805> (recessive) PMID:9409831
- ex: ex<e1> (recessive) PMID:8269855
- l(3)S036916c: l(3)S036916c<S036916c> (recessive) PMID:9409831
- pros: pros<S044116> (recessive) PMID:9409831
- CG6650: CG6650<S067006> (recessive); CG6650<S067006> (recessive) PMID:10767537
- Myc: Myc<PL35> (recessive) PMID:16260605
- ctp: ctp<G0207>; ctp<G0432>; ctp<G0244a>; 2 more
- lqfR: lqfR<03685> (recessive, heat sensitive) PMID:19376106
- l(3)S089904: l(3)S089904<S089904> (recessive) PMID:9409831
- l(3)S001717: l(3)S001717<S001717> (recessive) PMID:9409831
- mxc: mxc<G43> (recessive) PMID:12454071; mxc<G43> (recessive) PMID:28306023
- Trxr1: Trxr1<G0481> (recessive) PMID:11525742; Trxr1<G0379>
- BaraB: BaraB<LC1> PMID:35714143
- east: east<hop-7> PMID:17540360
- Dap160: Dap160<Δ4> (recessive) PMID:15260956; Dap160<Δ5> (recessive) PMID:15260956; Dap160<EMS> (recessive) PMID:15260956
- l(1)G0175: l(1)G0175<G0175>
- l(3)S029910: l(3)S029910<S106414> (recessive) PMID:9409831
- Lim1: Lim1<R32.1> (recessive) PMID:11076760; Lim1<R36.5> (recessive) PMID:11076760; Lim1<R12.4> (recessive) PMID:11076760; 9 more
- l(3)S106713: l(3)S106713<S106713> (recessive) PMID:9409831
- Fas2: Fas2<G0439>
- Glut1: Glut1<S007412> (recessive) PMID:9409831
- fu: fu<mH63> (recessive) PMID:8155575
- Eps-15: Eps-15<Δ29> PMID:17620409
- CTCF: CTCF<KO> PMID:30021792; CTCF<P35.2> PMID:21283722; CTCF<P35.2> PMID:17805343; 3 more
- l(3)63Bc: l(3)63Bc<2> (recessive) PMID:1916243; l(3)63Bc<3> (recessive) PMID:1916243; l(3)63Bc<1> (recessive) PMID:1916243; 1 more
- flfl: flfl<795> PMID:19204120
- comt: comt<4> (recessive, heat sensitive) PMID:11333235; comt<6> (recessive, heat sensitive) PMID:11333235
- bon: bon<S024108> (recessive) PMID:9409831; bon<S024108> (recessive) PMID:9409832; bon<S024912> (recessive) PMID:9409831; 3 more
- toy: toy<hdl> PMID:19484263; toy<G7.39> PMID:19484263
- l(3)S119601b: l(3)S119601b<S119601b> (recessive) PMID:9409831
- l(3)S126705: l(3)S126705<S042825> (recessive) PMID:9409831
- ush: ush<VE30> PMID:18773887; ush<VE29> PMID:18773887; ush<Q41> PMID:18773887
- Pex5: Pex5<MI06050> PMID:30389805
- Smox: ted<1>; Smox<G0348>
- mod: mod<L8> (recessive) PMID:10880488
- sbb: sbb<Eal17> (recessive) PMID:16624911
- hop: hop<Tum> (heat sensitive) PMID:31891940
- bs: bs<ex53> (recessive) PMID:8625824; bs<ex87> (recessive) PMID:8625824
- Rala: Rala<G0501>
- l(1)G0167: l(1)G0167<G0167>
- CG2021: CG2021<e43> PMID:2511069
- exd: exd<EM5> (recessive) PMID:1976570
- l(3)S095812b: l(3)S095812b<S095812b> (recessive) PMID:9409831
- WASp: WASp<1> (recessive) PMID:11149916; WASp<2> (recessive) PMID:11149916
- Dll: Dll<3> (recessive) PMID:28305467; Dll<3> (recessive) PMID:10603339; Dll<17> (recessive) PMID:10603339; 2 more
- br: br<2Bd> PMID:3129334; br<rbp-1> (recessive) PMID:7720567; br<rbp-1> PMID:16204218
- ft: ft<k07918> (recessive) PMID:9491068; ft<8> (recessive); ft<4> (recessive)
- Scr: Scr<Wrv5> PMID:9006076; Scr<8> PMID:9006076
- pho: pho<c> PMID:3098596; pho<c> (recessive) PMID:8313991; pho<1> (recessive) PMID:20627963; 3 more
- l(3)S045902: l(3)S045902<S045902> (recessive) PMID:9409831
- TfIIA-S (Transcription-factor-IIA-S): TfIIA-S<E73> (recessive) PMID:8557194
- cp: cp<I5> (recessive) PMID:10581285
- aay: aay<S042314> (recessive) PMID:9409831; aay<S042314> (recessive) PMID:9409832
- l(3)S023825 (lethal (3) S023825): l(3)S023825<S062112> (recessive) PMID:9409831
- Prp16: Prp16<G0491>
- l(3)S135111b: l(3)S135111b<S135111b> (recessive) PMID:9409831
- awd: awd<Krv14>; awd<Krv14> (recessive) PMID:2849580
- msps (mini spindles): msps<146> PMID:15775959
- l(3)S046020b: l(3)S046020b<S046020b> (recessive) PMID:9409831
- Sas-6: Sas-6<c02901> PMID:33704067
- l(1)G0097: l(1)G0097<G0097>
- Gld: Gld<n2> PMID:3143620; Gld<n1> PMID:3143620
- Cdc27: Cdc27<S092309> (recessive)
- wg: wg<Act5C.PS> (somatic clone) PMID:15680366
- l(3)S052111b: l(3)S052111b<S052111b> (recessive) PMID:9409831
- Eip74EF: Eip74EF<neo24> PMID:7789275; Eip74EF<1> (recessive) PMID:7789275
- vib: vib<j5A6> PMID:16684816
- Snap25 (Synaptosomal-associated protein 25kDa): Snap25<125> (recessive) PMID:12242238; Snap25<164> (recessive) PMID:12242238; Snap25<126> (recessive) PMID:12242238; 11 more
- l(3)S084210b: l(3)S084210b<S084210b> (recessive) PMID:9409831
- l(3)S000107: l(3)S000107<S026309> (recessive) PMID:9409831; l(3)S000107<S014327> (recessive) PMID:9409831
- MAN1: MAN1<ΔC> PMID:20036230
- sty: sty<226> (recessive) PMID:10226010; sty<254> (recessive) PMID:10226010; sty<G5> (recessive) PMID:10226010; 2 more
- sd: sd<G0239>
- l(1)G0029: l(1)G0029<G0029>
- l(3)S070316: l(3)S070316<S070316> (recessive) PMID:9409831
- l(3)S047322b: l(3)S047322b<S047322b> (recessive) PMID:9409831
- Rip11: Rip11<G0092>
- hyd: hyd<1> (heat sensitive) PMID:7958417; hyd<hs1> (recessive, heat sensitive)
- l(1)G0265: l(1)G0265<G0265>
- stg: stg<knot> (recessive) PMID:8913753
- l(3)SzB63Cb: l(3)SzB63Cb<S068609> (recessive) PMID:9409831
- beta-Spec: β-Spec<G0074>
- Nsf2: Nsf2<42> (recessive) PMID:11333235
- ph-d: ph-d  PMID:28305632
- H: H<mutNLS1> PMID:31326540; H<mutNLS1NLS2> PMID:31326540; H<mutNES> PMID:31326540; 5 more
- endos: endos<S067006> (recessive) PMID:9409831
- l(1)G0226: l(1)G0226<G0226>
- l(3)63Bh: l(3)63Bh<1> (recessive) PMID:1916243
- l(3)S005916b: l(3)S005916b<S005916b> (recessive) PMID:9409831
- wit: wit<unspecified> PMID:11856529; wit<G15> (maternal effect) PMID:11856528; wit<unspecified> (recessive) PMID:7789770
- HisRS: HisRS<G0358>
- cic: cic<fet-T6> (recessive) PMID:11714680
- Nuf2: Nuf2<SH2276> (recessive) PMID:17333235
- l(3)S101310: l(3)S101310<S101310> (recessive) PMID:9409831
- lin-28: lin-28<Δ1> PMID:29908237
- MetRS-m: MetRS-m<HV> PMID:22448145
- l(3)S003606: l(3)S003606<S003606> (recessive) PMID:9409831
- l(3)77CDd (lethal (3) 77CDd): l(3)77CDd<D2> (recessive) PMID:10581285; l(3)77CDd<W3> (recessive) PMID:10581285; l(3)77CDd<S1> (recessive) PMID:10581285; 3 more
- l(2)gd1: l(2)gd1<SH0495> PMID:17084358; l(2)gd1<1> (recessive); l(2)gd1<d3> (recessive)
- l(1)G0376: l(1)G0376<G0376>
- gpp: gpp<IN1> (recessive) PMID:15371351
- l(3)S103408: l(3)S103408<S103408> (recessive) PMID:9409831
- l(3)S142215b: l(3)S142215b<S142215b> (recessive) PMID:9409831
- Kap3: Kap3<G0396>
- qrt: qrt<6> (recessive) PMID:17248839; qrt<6> PMID:3143612
- Ant2: Ant2<G0126> (recessive)
- Nf-YC: Nf-YC<6Df2> (recessive)
- nmo: nmo<DB>
- l(2)gl: l(2)gl<4> (somatic clone) PMID:15467749; l(2)gl<+tMd> (partially) PMID:3036370
- l(3)S143814: l(3)S143814<S143814> (recessive) PMID:9409831
- al: al<ice> (recessive) PMID:11076760
- l(1)G0082 (lethal (1) G0082): l(1)G0082<G0082>
- ND-B17 (NADH dehydrogenase (ubiquinone) B17 subunit): ND-B17<unspecified> (recessive) PMID:2123463
- ecd: ecd<1> (heat sensitive)
- l(3)S083705: l(3)S083705<S083705> (recessive) PMID:9409831
- l(3)S023809: l(3)S023809<S023809> (recessive) PMID:9409831
- l(1)3Bd: l(1)3Bd<2> (recessive) PMID:2499512
- Eb1: Eb1<04524> PMID:15591130
- wmd: wmd<KG07581> (recessive)
- E(z): E(z)<14> (recessive) PMID:2341036; E(z)<Trm> (recessive) PMID:11729158
- Rab2: Rab2<Δ1> PMID:29940804
- Raf: Raf<12> (recessive, heat sensitive) PMID:8375330
- cnk: cnk<sag13L> PMID:10906455; cnk<sag32-3> PMID:10906455
- ash2: ash2<S112411> (recessive) PMID:15371308
- e(y)3: e(y)3<G0381>
- Antp: Antp<1> (recessive) PMID:3098627
- l(3)S047212b: l(3)S047212b<S047212b> (recessive) PMID:9409831
- Ubx: Ubx<HC71-1.HC166D.Del.Rec> (recessive) PMID:10952896; Ubx<bxd-Plac31B> (recessive) PMID:7828822; Ubx<HC166D.FRT> (recessive) PMID:10952896; 4 more
- dlg1: dlg1<18> (recessive) PMID:8830775
- Acsl: Acsl<05847> (recessive) PMID:21307243
- l(3)S008702: l(3)S008702<S100409> (recessive) PMID:9409831
- chb: chb<5> (recessive) PMID:12538517
- Moe: Moe<G0067>
- Arp3: Arp3<EP3640> (recessive) PMID:11854308
- tweek (tweek): tweek<2> (recessive) PMID:19640479
- Ran: Ran<G0075>
- nbs: nbs<1> PMID:16710445; nbs<1> PMID:3136051
- scrib: scrib<673> (somatic clone) PMID:15611336; scrib<673> (somatic clone) PMID:17947427; scrib<1> (somatic clone) PMID:15611336; 2 more
- wek (weckle): wek<AM11> PMID:2123463
- l(3)S136613: l(3)S136613<S136613> (recessive) PMID:9409831
- Top1: Top1<G0278>
- l(3)S030009: l(3)S030009<S030009> (recessive) PMID:9409831
- sgg: sgg<G0263>
- l(3)S135107: l(3)S135107<S135107> (recessive) PMID:9409831
- schlank: schlank<G0061>
- dachs: dachs<GC13> PMID:16735478
- l(3)S146004: l(3)S146004<S146004> (recessive) PMID:9409831
- l(3)S098911b: l(3)S098911b<S098911b> (recessive) PMID:9409831
- Yod1: Yod1<1> PMID:35393473
- wkd: wkd<220> PMID:22407366
- l(3)S148011a: l(3)S148011a<S148011a> (recessive) PMID:9409831
- dsh (dishevelled): dsh<G0267>; dsh<6> (recessive) PMID:8288125
- egh: egh<62d18> (recessive) PMID:9012507
- Scm: Scm<K4> PMID:23139817; Scm<K3> PMID:23139817
- l(3)S102211: l(3)S102211<S102211> (recessive) PMID:9409831
- bi: bi<omb-3198> PMID:15063183
- dpp: dpp<s11> PMID:15986479
- LanB2: LanB2<e66A5> PMID:3136051
- Trpml: Trpml<1> PMID:26387958
- lmgA: lmgA<03424> PMID:22417125
- Vap33 (VAMP-associated protein 33kDa): Vap33<Δ31> PMID:24271015
- dmt: dmt<S048103> (recessive) PMID:9409831; dmt<S048103> (recessive) PMID:9409832
- l(3)S019203: l(3)S019203<S123213> (recessive) PMID:9409831; l(3)S019203<S136703> (recessive) PMID:9409831; l(3)S019203<S142601> (recessive) PMID:9409831
- l(3)S096404: l(3)S096404<S096404> (recessive) PMID:9409831
- Fmr1 (Fragile X messenger ribonucleoprotein 1): Fmr1<EP3517> PMID:20498842; Fmr1<EP3517> (partially) PMID:12086643; Fmr1<Δ113M> (partially) PMID:12086643; 3 more
- abd-A: abd-A<Uab-HH1> (recessive) PMID:12397101
- NimB5: NimB5<SK1> (nutrition conditional) PMID:32009293
- Chchd3 (Coiled-coil-helix-coiled-coil-helix domain containing 3): Chchd3<S127408> (recessive) PMID:9409831
- N: N<M1> PMID:28305769; N<G0215>; N<M3> PMID:28305769

Further genes annotated to more specific terms (13):
- clu (clueless)
- mtd (mustard)
- mtgo (miles to go)
- DENR (Density regulated protein)
- tefu (telomere fusion)
- inv (invected)
- Tps1 (Trehalose-6-phosphate synthase 1)
- Atg17 (Autophagy-related 17)
- Ino80 (INO80 complex subunit)
- bigmax (bigmax)
- Vps8 (Vacuolar protein sorting 8)
- CG8004 (uncharacterized protein)
- CCT4 (Chaperonin containing TCP1 subunit 4)

Phenotype: some die during pharate adult stage
A phenotype of a population that is the death of a significant proportion of animals in that population during the pharate adult stage.
Identifier: FBcv:0002038
Parent terms: is a some die during P-stage
Child terms with annotated genes: majority die during pharate adult stage (14)
